Organism: Macaca mulatta
Source: Gene Ontology annotations
Aspect: cellular component
Evidence codes: IBA biological aspect of ancestor; IEA electronic annotation

Genes annotated directly (4):
- GRXCR1 (glutaredoxin and cysteine rich domain containing 1): is active in, IBA | located in, IEA
- LOXHD1 (lipoxygenase homology PLAT domains 1): is active in, IBA | located in, IEA
- ADGRV1 (adhesion G protein-coupled receptor V1): is active in, IBA
- CIB2 (calcium and integrin binding family member 2): is active in, IBA | located in, IEA

Genes annotated directly: located in, IEA (30):
- ATP8B1 (ATPase phospholipid transporting 8B1)
- BBS2 (Bardet-Biedl syndrome 2)
- CLRN1 (clarin 1)
- EPS8 (EGFR pathway substrate 8, signaling adaptor)
- EPS8L2 (EPS8 signaling adaptor L2)
- ESPN (espin)
- ESPNL (espin like)
- FCHSD2 (FCH and double SH3 domains 2)
- FSCN2 (fascin actin-bundling protein 2, retinal)
- HOMER2 (homer scaffold protein 2)
- IFT20 (intraflagellar transport 20)
- MORN4 (MORN repeat containing 4)
- MPP1 (MAGUK p55 scaffold protein 1)
- MYO15A (myosin XVA)
- MYO3A (myosin IIIA)
- MYO3B (myosin IIIB)
- MYO7A (myosin VIIA)
- NHERF1 (NHERF family PDZ scaffold protein 1)
- PAFAH1B1 (platelet activating factor acetylhydrolase 1b regulatory subunit 1)
- PCDH15 (protocadherin related 15)
- PLS1 (plastin 1)
- PTPRQ (protein tyrosine phosphatase receptor type Q)
- RDX (radixin)
- STX4 (syntaxin 4)
- TLR9 (toll like receptor 9)
- TMC1 (transmembrane channel like 1)
- TMC2 (transmembrane channel like 2)
- TPRN (taperin)
- TSPEAR (thrombospondin type laminin G domain and EAR repeats)
- WHRN (whirlin)

Further genes annotated to more specific terms (12):
PJVK USH2A USH1C A0A5F7ZFZ2 CEACAM16 STRC MYO1C RIPOR2 PKHD1L1 LHFPL5 TRIOBP CDC14A

GO term: stereocilium
An actin-based protrusion from the apical surface of auditory and vestibular hair cells and of neuromast cells. These protrusions are supported by a bundle of cross-linked actin filaments (an actin cable), oriented such that the plus (barbed) ends are at the tip of the protrusion, capped by a tip complex which bridges to the plasma. Bundles of stereocilia act as mechanosensory organelles.
Identifier: GO:0032420
Parent terms: is a neuron projection; is a actin-based cell projection; part of stereocilium bundle
Child terms with annotated genes: stereocilium tip (18); stereocilium membrane (5); stereocilium shaft (2); stereocilium base (7)
